Organism: Homo sapiens
Source: Gene Ontology annotations
Aspect: biological process
Evidence codes: IBA biological aspect of ancestor; IEA electronic annotation; IGI genetic interaction; IMP mutant phenotype; ISS sequence or structural similarity; TAS traceable author statement

Genes annotated directly (13):
- ACADVL (acyl-CoA dehydrogenase very long chain): involved in, ISS; IEA
- FMO5 (flavin containing dimethylaniline monoxygenase 5): involved in, ISS; IEA
- GNB3 (G protein subunit beta 3): involved in, IGI with UniProtKB:Q61011 PMID:29206867
- DGKQ (diacylglycerol kinase theta): involved in, IMP PMID:24369117
- EPHX2 (epoxide hydrolase 2): involved in, IMP PMID:18974052; IEA
- ARV1 (ARV1 fatty acid homeostasis modulator): involved in, IMP PMID:20663892
- DGAT2 (diacylglycerol O-acyltransferase 2): involved in, IEA
- TTC39B (tetratricopeptide repeat domain 39B): involved in, ISS; IBA
- ACADL (acyl-CoA dehydrogenase long chain): involved in, ISS
- APOE (apolipoprotein E): involved in, IGI with UniProtKB:P35951 (occurs in blood plasma; part of response to caloric restriction) PMID:24412220
- ABCG1 (ATP binding cassette subfamily G member 1): involved in, IEA; ISS PMID:16556852
- LDLR (low density lipoprotein receptor): involved in, IEA
- NR1H4 (nuclear receptor subfamily 1 group H member 4): involved in, TAS PMID:21757002

Further genes annotated to more specific terms (40):
- AQP8 (aquaporin 8)
- PRKACA (protein kinase cAMP-activated catalytic subunit alpha)
- MIR30C1 (microRNA 30c-1)
- CHLSN (cholesin)
- GNAI1 (G protein subunit alpha i1)
- INSIG1 (insulin induced gene 1)
- MIR548P (microRNA 548p)
- GPR146 (G protein-coupled receptor 146)
- APOA1 (apolipoprotein A1)
- FGF1 (fibroblast growth factor 1)
- MIR27A (microRNA 27a)
- PAQR3 (progestin and adipoQ receptor family member 3)
- CYP7A1 (cytochrome P450 family 7 subfamily A member 1)
- ERLIN2 (ER lipid raft associated 2)
- MAPK1 (mitogen-activated protein kinase 1)
- MIR185 (microRNA 185)
- SREBF1 (sterol regulatory element binding transcription factor 1)
- CH25H
- SCAP (SREBF chaperone)
- MIR342 (microRNA 342)
- MBTPS1 (membrane bound transcription factor peptidase, site 1)
- MIR98 (microRNA 98)
- CES1 (carboxylesterase 1)
- AGT (angiotensinogen)
- PRKAA1 (protein kinase AMP-activated catalytic subunit alpha 1)
- MBTPS2 (membrane bound transcription factor peptidase, site 2)
- KPNB1 (karyopherin subunit beta 1)
- SREBF2 (sterol regulatory element binding transcription factor 2)
- MIR96 (microRNA 96)
- QKI (QKI, KH domain containing RNA binding)
- MIR27B (microRNA 27b)
- AGTR1 (angiotensin II receptor type 1)
- ERLIN1 (ER lipid raft associated 1)
- SEC14L2 (SEC14 like lipid binding 2)
- MARCHF6 (membrane associated ring-CH-type finger 6)
- LDLRAP1 (low density lipoprotein receptor adaptor protein 1)
- MIR182 (microRNA 182)
- STARD4 (StAR related lipid transfer domain containing 4)
- ABCG4 (ATP binding cassette subfamily G member 4)
- LPCAT3 (lysophosphatidylcholine acyltransferase 3)

GO term: regulation of cholesterol metabolic process
Any process that modulates the rate, frequency, or extent of cholesterol metabolism, the chemical reactions and pathways involving cholesterol, cholest-5-en-3 beta-ol, the principal sterol of vertebrates and the precursor of many steroids, including bile acids and steroid hormones.
Identifier: GO:0090181
Parent terms: is a regulation of steroid metabolic process; is a regulation of small molecule metabolic process
Regulates: regulates cholesterol metabolic process
Child terms with annotated genes: regulation of cholesterol biosynthetic process (33); positive regulation of cholesterol metabolic process (24); negative regulation of cholesterol metabolic process (15)
